Pseudomonas Methionine gamma-lyase (Pseudo mdeA)
Therapeutic Target Database, literature-reported target

Gene: Pseudo mdeA
Synonyms: Pseudo MGL; L-methionine gamma-lyase; L-methioninase; Homocysteine desulfhydrase
Class: Carbon-sulfur lyases
EC number: EC 4.4.1.11
Function: Catalyzes the alpha,gamma-elimination of L-methionine to produce methanethiol, 2-oxobutanoate and ammonia. Is involved in L-methionine catabolism. In fact, shows a multicatalytic function since it also catalyzes gamma-replacement of L-methionine with thiol compounds, alpha,gamma-elimination and gamma-replacement reactions of L-homocysteine and its S-substituted derivatives, O-substituted-L-homoserines and DL-selenomethionine, and, to a lesser extent, alpha,beta-elimination and beta-replacement reactions of L-cysteine, S-methyl-L-cysteine, and O-acetyl-L-serine. Also catalyzes deamination and gamma-addition reactions of L-vinylglycine. Thus, the enzyme is able to cleave C-S, C-Se, and C-O bonds of sulfur, selenium, and oxygen amino acids, respectively.

Drugs by highest clinical status
Investigative: Trifluoromethionine (inhibitor); N'-Pyridoxyl-Lysine-5'-Monophosphate (inhibitor)
